Set: glume
Species: Homo sapiens
Database: Harmonizome dataset TISSUES Text-mining Tissue Protein Expression Evidence Scores
Description: One of the two chaffy basal bracts of a grass spikelet. (BRENDA Tissue and Enzyme Source Ontology, BTO_0002631)
Set type: tissue
Association: protein-tissue associations from automated text-mining of biomedical literature
Measurement: association by text-mining

Genes (37):
MED28, SS18L1, SIGLEC10, MYB, KRT77, CABP1, DEFB1, GLI1, JPT1, HHAT, FSCN1, CHMP2A, ELF3, PRB3, GLUD1, GRIA3, PDX1, PDE4D, MDH1, SCP2, GLUL, AXIN2, LAX1, PCK2, PCK1,
FBN1, TGM2, GUSB, SDF4, GSTM1, MDH2, NELFCD, PPBP, PFKM, PRTN3, LAP3, KDR
